hyperkalemic periodic paralysis
Drosophila melanogaster, Alliance of Genome Resources disease annotations

An autosomal dominant familial disorder which presents in infancy or childhood and is characterized by episodes of weakness associated with hyperkalemia. During attacks, muscles of the lower extremities are initially affected, followed by the lower trunk and arms. Episodes last from 15-60 minutes and typically occur after a period of rest following exercise. A defect in skeletal muscle sodium channels has been identified as the cause of this condition. Normokalemic periodic paralysis is a closely related disorder marked by a lack of alterations in potassium levels during attacks of weakness. (Adams et al., Principles of Neurology, 6th ed, p1481)

Identifier: DOID:14451
Synonyms: adynamia episodica hereditaria; Adynamia Episodica Hereditaria with or without Myotonia; Familial Hyperkalemic Periodic Paralysis; Gamstorp Disease; Gamstorp Episodic Adynamy; HYPERKALEMIC PERIODIC PARALYSIS TYPE 1
Parent terms: is a familial periodic paralysis
Evidence codes: IEA electronic annotation

Associated genes (1):
- para (paralytic): implicated via orthology, IEA based on SCN4A (Hsa), Scn4a (Mmu)
